microRNA set: MAP2K1
Species: Homo sapiens
Database: miEAA, NPInter precursor

microRNAs (1):
- hsa-mir-30c-1
